Transcription factor: POU3F3 (POU class 3 homeobox 3)
Species: Homo sapiens
Database: ChEA3 tissue library, other lower GI
Content: genes co-expressed with the factor in samples of this tissue

Co-expressed genes (300):
NXPE1, TAGLN3, TRIM75, HMGB1P29, HOXB1, EXOC5P1, MTND4P29, TVP23CP1, CTB-23I7.1, GAPDHP28, RPS18P1, MTND1P22, RP11-460N20.4, PHOX2B, IGSF1, RP11-609L3.1, PSMD8P1, RIMS4, POU3F4, AC015688.3, DDX11L5, RAD23BP1, KIF5C, RET, RIMS3,
FREY1, MTND6P22, RP11-758N13.3, SUPT20HL1, RPL7P23, OR7A17, ELAVL4, OR5G3, CACNA1B, LA16C-306E5.1, STMN2, RP3-422G23.4, SCGB1D1, LCN15, KRT8P37, RP11-318A15.7, ELAVL3, SLC35G6, GAP43, SSC4D, SCGN, CHRNA3, OR4E1, MYT1, LGSN,
KIF1A, CTD-2515H24.1, DCX, PHOX2A, GALNT5, CRYGEP, GAPDHP58, DNM1P50, RPL5P35, GUCY2D, RP3-407E4.3, TRIM71, ATP1A3, AMACR, RP3-407E4.2, CACNG5, NOS1, NGB, SATB2, AC108059.1, TPH1, TUBB2B, TNMD, MUC20P1, GPC3,
RP11-133K1.1, KCNQ2, TMEM178B, CTD-2140B24.4, RP11-90O23.1, HAVCR1, EEF1A2, CPLX2, SHISA7, CPN1, SLC5A7, ACTL6B, NOL4, RP11-1217F2.1, AKAP7, AC254788.1, PRPH, PLP1, SYNGR3, BRAFP1, CPA6, AC011155.1, ATP6V0A4, OR10G6, FOXA1,
USP9YP4, GALP, CNNM4, GRIK3, MORF4, AL645728.1, SOX10, TUBB4BP2, ITM2C, ADAM1A, STMN4, RTN1, CELF3, PDE3B, WSCD2, MAP2, KISS1, DPY19L2P3, CGB8, HMGCS2, NXPH2, SPOCK3, CGB3, CGB5, PTGDR,
MAFIP, FAM163A, SLC44A3, AC104389.1, INA, FNDC9, MAB21L1, HMGA2, TMEM225, KRT12, UBQLNL, OR6M2P, COLEC10, HMX2, CTB-23I7.3, RP11-587D21.1, HEPACAM2, NEDD4L, PKIA, PPAN-P2RY11, TNFRSF11B, NCAM1, HMX3, SLC18A3, PPARG,
PDE1A, PEG10, SEMA3D, ATRNL1, PPIAP6, PSG7, MAPT, MESP1, OR2U2P, PGAM1P10, PLPPR1, PSKH2, PPIAP22, TIMD4, HRH3, PPP1R1A, MTND6P4, CSH2, ALB, RP11-364M6.1, RNF126P1, TMEM151B, RP11-701I24.1, SORL1, CTB-164L20.1,
ARID3A, HMGN1P24, ALK, TUBA1A, ACTBP11, RP11-738O11.13, VIP, TACC2, ASCL1, RP11-84C10.1, PLXNA2, CGA, SPTBN1, CNTNAP5, PPP1R3B, RP11-145O15.2, ATP9A, NXPE2, LRTM2, NIPAL1, ITIH2, SYTL2, POLRMTP1, FOXP2, RP11-466H18.1,
SYT13, SLIT1, ANK2, NEFL, AHSP, SRCIN1, MEST, MTSS1, GOLM1, NXPE4, GLYATL1P4, ST6GAL1, CTD-2290P7.1, SERPINA7, PRND, FBN3, MYOC, MICAL2, BCAS1, GTSF1, KCNQ5, EBF3, TMEM235, HMGB1P28, PDYN,
PLEKHA6, HS3ST5, PADI2, PIRT, HJV, SLC19A3, LRATD1, RP11-95P9.1, VSTM2A, LIPH, KLF5, MAMDC4, SORCS3, PAX4, GAPDHP66, SERPINE3, BMP2K, CRH, THRB, PTGER3, IGF2BP1, SLCO1B1, SPTA1, RBPMS2P1, LL0XNC01-131B10.2,
RP11-138C24.2, ATP8A1, CHIAP2, GAPDHP74, RP11-467H10.1, POM121B, ASTN1, KCNS3, NRK, PRSS35, SLC17A2, SH3BGRL2, MARCHF3, ARHGEF5, DDX11L9, USP29, GFRA1, SNRPEP2, MKRN2OS, AC060834.2, NSG2, FST, ASPG, P2RX1, LMO3,
MTCO1P2, RARRES1, PAQR9, CEACAM7, RPL31P28, RP13-395E19.2, OR52K3P, CHGA, PCDH9, ZNF354B, LRRN3, FTH1P4, IQCJ, KCNT1, FGFR3, SSTR3, SEMA3A, POF1B, GDAP1L1, HOXD1, LPAR5, OR51R1P, SEPTIN3, TRIM67, ALPK3
